Craniorachischisis
Homo sapiens, Enrichr library Rare Diseases AutoRIF Gene Lists

Set type: genes associated with a disease
Resource: https://amp.pharm.mssm.edu/geneshot/

Genes (124):
MCC, WNT1, LRP6, GRHL3, AGA, SHMT1, CUBN, HES1, MNX1, MSX2, VANGL2, SLC19A1, COIL, C6, SHH, NSF, CIC, SOX2, KY, VANGL1, RPGRIP1L, TFAP2A, SRI, RAC1, C3,
REN, RHO, SOX9, OLIG2, WNT5A, KIT, CELSR1, CASP8, ZIC2, ALX4, C7, FGFR1, EGF, MTRR, ADA, CAST, GLI1, SUFU, PTCH1, PAX6, DVL1, IGF2, FOXA2, TG, HP,
BAX, UBC, GLI3, PTER, SMO, CFD, VIP, CITED2, SOD1, NF1, PKHD1, TMEM67, TCF3, AFP, C2, MTHFD1L, FZD6, PTK7, CAD, BAD, RHOA, WNT3, SOX10, DOLK, TNF,
FAS, ACE, DVL2, TGFB1, CECR2, BMP4, TFAP2C, MSC, GRHL2, PAX7, MTR, GLDC, CEP290, PRKN, POLE, PAX2, CC2D2A, PAX3, COL18A1, GLI2, ARL13B, LRP5, MARCO, RFC1, PRICKLE1,
GPI, EBP, SACS, NODAL, FOLR2, FGF8, SHROOM3, NRL, DHFR, SCRIB, BCR, STAM, MTHFR, CFP, PAH, GAN, MKS1, SCD, C5, CBS, MTHFD1, CASP3, FOLR1, GFAP
